microRNA set: negative regulation of protein autophosphorylation (GO:0031953)
Species: Mus musculus
Database: miEAA, GO Annotations indirect mature

microRNAs (30):
- mmu-miR-669m-5p
- mmu-miR-374c-5p
- mmu-miR-466m-5p
- mmu-miR-466n-5p
- mmu-miR-654-3p
- mmu-miR-466k
- mmu-miR-709
- mmu-miR-200b-3p
- mmu-miR-369-3p
- mmu-miR-301b-3p
- mmu-miR-122-5p
- mmu-miR-200c-3p
- mmu-miR-126a-3p
- mmu-miR-26a-5p
- mmu-miR-223-3p
- mmu-miR-16-5p
- mmu-miR-338-5p
- mmu-miR-125b-5p
- mmu-miR-155-5p
- mmu-miR-5101
- mmu-miR-34b-5p
- mmu-miR-466l-5p
- mmu-miR-138-5p
- mmu-miR-466h-5p
- mmu-miR-297a-5p
- mmu-miR-466d-5p
- mmu-miR-466i-5p
- mmu-miR-466j
- mmu-miR-181b-5p
- mmu-miR-541-5p
